Transcription factor: MSANTD1 (Myb/SANT DNA binding domain containing 1)
Species: Homo sapiens
Database: ChEA3 tissue library, fibroblast
Content: genes co-expressed with the factor in samples of this tissue

Co-expressed genes (300):
SCN11A ZC3H12D FAM74A4 RP11-848P1.9 PDE6B POLN ABHD1 IL12RB1 BSND SMIM5 ZIM3 OPRD1 TRIM73 ZNF843 MACROD2 LHFPL5 KCNE3 TRIM58 FFAR4 KLHL6 ATP1A4 OR13I1P SIGLEC11 DNAJB7 RPL23
AC105339.1 SPTB NOS2P3 LPO TTC16 LRRC74B MTFMT COL9A1 HNRNPA3P4 SGSM1 CEACAM1 PLEKHH2 RP11-112N23.1 RP11-749H20.3 KANK3 RPS20P22 TMEM145 MCF2L2 C12orf76 RP4-654H19.2 SH2D6 RPS23P8 CARNS1 RPL37P2 RP11-176H8.1
RP11-124D2.7 DNAJC1 RP11-613F7.1 ZNF37A PTCHD1 HINFP MTCO1P15 FCAR KCNG4 RPL7P13 TAS2R4 RP3-455J7.3 CATSPER2 ARPC3P1 SLC60A1 TNFRSF1B PPP5D1P GFI1B ETFBKMT STAG3L3 RPS7P14 TAF1L CLEC7A LRRC37A9P AC000095.12
ATG10 LRRD1 MATK SFXN2 FAM227A KCNJ5 SMIM12 ZNF829 DTWD2 NUCKS1P1 AC005154.7 DLEU1 IKZF3 NIM1K RP11-1016B18.1 ST18 AC110926.4 CYP4F8 RP11-84O12.2 FCRL2 ADIPOQ DUXAP7 VAV1 CDH17 STMND1
RP11-461G12.2 SDS NLRP12 FAM221A DNAAF1 GREB1 PMCHL1 EFCAB6 PRRG4 RP11-15J10.8 RIMS2 AC110615.1 CSTL1 RPL5P20 LILRB1 FBXL18 GRIN3B CD84 RPL5P7 KAT6A BDH1 ONECUT3 SLC15A1 SEC14L6 PLEKHM1P1
CRIP2 C2orf81 UBXN2A CYP2B7P RP11-551L14.4 RP11-113C12.2 HLA-DQB1 ACTBP6 ACP7 BPHL MARCHF9 ZNF620 P2RX7 CEP126 RPL23P4 PSMD7P1 PLA2G4C AC006509.4 RP3-406A7.3 ZNF169 TRPV3 ZNF716 BEAN1 TMPRSS4 CATSPERG
SPATA6L PADI4 RP11-548H18.2 TMEM213 AP000797.2 RNFT2 FAAP24 IGSF6 VWA5B1 ZNF486 KLK10 TMEM78 ASB18 CTD-3105H18.18 VNN2 RHBDL2 PHF21A ARHGAP1 PCDHA9 HDIP1 CGA NACAD AC016712.1 SERPINA10 TPGS1
RP3-499B10.3 IGBP1P1 CD209 DPY19L1P1 HAMP SMIM31 FCSK RP4-613B23.5 CTA-246H3.11 SLC2A5 CA5A LY9 RP11-368M16.6 CNBD2 ZSWIM7 CYP27C1 ZNF674 LRRC37B REX1BD TCF23 CTRC ADAMTS7P4 PIGR CFAP74 AC111200.2
RND3 TDRD12 DUSP19 RASAL1 DMAC2L SIGLEC14 CIMIP5 ATP6V0D2 CYP1A2 SARNP SLC19A3 CCL22 TMEM105 ZNF445 MAP1LC3C GPR173 MYLK3 ZNF587 TSPAN19 YWHAQP5 DFFB NIBAN3 MTO1 SYT5 TMEM266
PBOV1 RPS6KA5 CHURC1-FNTB CACNG8 SCART1 CRYZL1 ASPA ARL17B CSMD3 PCDHGA8 SLC25A30 CXCL16 TLCD3B LIX1 CTC-281F24.3 FAM86C2P CCL28 FBXO6 DHODH HERC2P5 TTYH1 ZNF626 PTPN7 CTD-2521M24.4 PRXL2C
RP11-44F14.1 CFAP97D1 TMEM116 ZNF233 BASP1 Z97634.3 M1AP RP11-307A17.2 ZFP14 CCDC200 HERC2P8 UVSSA FNBP1P1 ZNF713 RNF125 ZNF345 FLT3LG SCIMP PTAFR RPSAP36 LINC02210 TMEM169 SIDT1 SPN SLC34A2
GGT6 CTCFL CEACAM22P HTR1D IYD GDPD1 SEC14L4 TERB1 SOX7 CTB-167G5.6 TSLIG3C HRH4 RP11-566K19.12 FRRS1L NOS1 TYW1B RASSF6 KLHL35 PARD6G CHST6 MAPT DNAH3 AC156455.2 SLC47A1 INGX
